Organism: Homo sapiens
Source: Probes & Drugs

Targets (9):
- F2 (coagulation factor II, thrombin): cellular pActivity 6.2
- HA: biochemical pActivity 5.11
- HPN (hepsin): cellular pActivity 8.96
- PRSS1 (serine protease 1): cellular pActivity 9.01
- PRSS2 (serine protease 2): cellular pActivity 9.01
- PRSS3 (serine protease 3): cellular pActivity 9.01
- ST14 (ST14 transmembrane serine protease matriptase): inhibitor; biochemical pActivity 10.96; cellular pActivity 10.96
- TMPRSS11D (transmembrane serine protease 11D): inhibitor; biochemical pActivity 8.08; cellular pActivity 8.08
- TMPRSS6 (transmembrane serine protease 6): inhibitor; biochemical pActivity 8.48; cellular pActivity 8.48

Compound: Inhibitor 1 [Colombo et al., 2012]
